Organism: Homo sapiens
Source: Harmonizome dataset GeneRIF Biological Term Annotations
Set type: biological term
Association: gene-biological term associations from literature-supported statements describing functions of genes
Measurement: association by literature curation

Genes (11):
TOR1A, DYT7, SERPINE1, TOB1, SOD1, THAP1, HPCA, IGF1, APOE, GCH1, TRRAP

Gene list: etc
